WP134 Pentose Phosphate Pathway
Homo sapiens, miEAA, miRWalk Pathways mature

microRNAs (26):
- hsa-let-7b-5p
- hsa-let-7e-5p
- hsa-miR-1-3p
- hsa-miR-106b-3p
- hsa-miR-124-3p
- hsa-miR-1260b
- hsa-miR-142-3p
- hsa-miR-148b-3p
- hsa-miR-149-5p
- hsa-miR-15b-5p
- hsa-miR-181a-5p
- hsa-miR-191-5p
- hsa-miR-26a-5p
- hsa-miR-26b-5p
- hsa-miR-30c-5p
- hsa-miR-30e-5p
- hsa-miR-331-3p
- hsa-miR-335-5p
- hsa-miR-339-5p
- hsa-miR-34a-5p
- hsa-miR-373-3p
- hsa-miR-378a-5p
- hsa-miR-484
- hsa-miR-92a-3p
- hsa-miR-92b-3p
- hsa-miR-935
